Phenotype: Astereognosis
Species: Homo sapiens
Database: Human Phenotype Ontology gene annotations
Description: Tactile agnosia refers to the inability to recognize objects by touch, while the inability to discriminate shape and size by touch is also a related condition.
Identifier: HP:0010527
Synonyms: Somatosensory agnosia
Parent terms: is a Tactile agnosia

Genes with this phenotype in their diseases (2):
- ATP6AP2 (ATPase H+ transporting accessory protein 2): intellectual developmental disorder, X-linked, syndromic, Hedera type (OMIM:300423, 2/2); X-linked intellectual disability, Hedera type (ORPHA:93952, occasional)
- ABCD1 (ATP binding cassette subfamily D member 1): X-linked cerebral adrenoleukodystrophy (ORPHA:139396, occasional)
